Organism: Homo sapiens
Source: Harmonizome dataset GeneRIF Biological Term Annotations
Set type: biological term
Association: gene-biological term associations from literature-supported statements describing functions of genes
Measurement: association by literature curation

Genes (14):
- CASP8 (caspase 8)
- CXCL8 (C-X-C motif chemokine ligand 8)
- ICAM1 (intercellular adhesion molecule 1)
- IL10 (interleukin 10)
- IL6 (interleukin 6)
- ITGAL (integrin subunit alpha L)
- ITGAM (integrin subunit alpha M)
- ITGB2 (integrin subunit beta 2)
- MAPK14 (mitogen-activated protein kinase 14)
- MMP2 (matrix metallopeptidase 2)
- MRC1 (mannose receptor C-type 1)
- NFKB1 (nuclear factor kappa B subunit 1)
- TNF (tumor necrosis factor)
- TRD (T cell receptor delta locus)

Gene set: tuberculosisinfected
